anaphase-promoting complex (GO:0005680)
Caenorhabditis elegans, WormEnrichr library GO Cellular Component GeneRIF Predicted zscore

Set type: genes predicted for the term from their co-expression with genes already linked to it

Genes (200):
sun-1, lrr-1, F33D11.10, patr-1, tba-1, nasp-2, ari-1.4, plk-1, skp-1, F10E9.3, scc-1, lin-53, npp-18, ska-1, F48A11.4, ubq-1, lin-35, F40F8.11, wdr-5.1, hil-4, rnh-2, tost-1, pash-1, lin-65, npp-19,
mcm-7, T19H12.2, EEED8.3, aly-2, spt-16, fsn-1, cdc-5L, lin-54, tbp-1, T09B9.1, eri-1, bath-42, vrk-1, wapl-1, ccep-97, meg-4, dpl-1, C02B10.4, ulp-2, dsb-2, B0205.9, ung-1, pos-1, tyms-1, cfim-2,
mbtr-1, lag-1, rfc-3, grp-1, ifet-1, act-2, cdl-1, set-21, D2030.8, npp-5, pri-1, hrpf-2, dnj-23, rif-1.1, cyk-4, D1007.8, bub-3, dnsn-1, B0205.1, Y106G6H.6, hda-3, T07F8.4, efl-1, mei-1, C49F5.6,
C01G5.5, meg-3, rpa-1, jhdm-1, H04M03.3, T28D9.4, prps-1, F56F11.4, vps-39, cdc-25.1, otub-4, R05H5.3, capg-2, meg-2, kle-2, F09G2.8, wee-1.3, set-22, cyb-1, eaf-1, lex-1, hil-5, ced-9, ran-1, brf-1,
C08F8.3, DY3.8, isw-1, otub-3, npp-10, tdp-1, ani-1, parp-2, rpb-3, slx-1, mdf-2, rnr-2, rnr-1, ceh-83, hcf-1, tbb-1, F26A1.1, W04D2.4, zen-4, ctf-4, pold-2, bath-41, C47E8.4, ergo-1, ssup-72,
orc-3, ints-7, tbg-1, dut-1, cfp-1, eri-5, rad-51, tftc-3, rba-1, fbxl-2, mcm-4, dsh-2, hsr-9, C50B6.3, swsn-2.2, mis-12, hel-1, crn-1, orc-5, ddx-17, ndc-80, tsp-12, mrg-1, mcm-10, lmn-1,
orc-4, set-24, spd-2, erh-2, sna-2, rpa-2, rfc-1, mes-4, F14D7.2, gtf-2H2C, fzy-1, trcs-2, dscc-1, pcn-1, gon-4, rtfo-1, tag-342, arle-14, icp-1, picc-1, F14H3.3, zipt-2.4, hcp-6, tim-1, mdt-8,
swsn-6, mcm-6, cdk-1, rae-1, mlh-1, let-49, dnj-11, F14H3.5, F41G3.6, ari-1.2, sut-6, T05F1.2, gld-3, F26G5.1, mcm-3, Y37E11AL.3, snpc-4, npp-8, ZK1098.2, flh-1, W03C9.2, drsh-1, prmt-9, pig-1, sur-6
